# catenin complex

Organism: Xenopus tropicalis
Source: Gene Ontology annotations
Aspect: cellular component
Evidence codes: IBA biological aspect of ancestor

Complex of peripheral cytoplasmic proteins (alpha-, beta- and gamma-catenin) that interact with the cytoplasmic region of uvomorulin/E-cadherin to connect it to the actin cytoskeleton.

Genes annotated directly: part of, IBA (36):
- apc (adenomatous polyposis coli)
- apc2 (adenomatosis polyposis coli 2)
- cdh1 (cadherin 1, type 1)
- cdh10 (cadherin 10, type 2 (T2-cadherin))
- cdh11 (cadherin 11)
- cdh12 (cadherin 12, type 2 (N-cadherin 2))
- cdh13 (cadherin 13)
- cdh15 (cadherin 15)
- cdh16 (cadherin 16)
- cdh17 (cadherin 17)
- cdh18 (cadherin 18)
- cdh19 (cadherin 19, type 2)
- cdh2 (cadherin 2)
- cdh20 (cadherin 20)
- cdh22 (cadherin 22)
- cdh24 (cadherin 24)
- cdh26 (cadherin 26)
- cdh3 (cadherin 3)
- cdh4 (cadherin 4)
- cdh5 (cadherin 5)
- cdh6 (cadherin 6)
- cdh7 (cadherin 7)
- cdh8 (cadherin 8)
- cdh9 (cadherin 9, type 2 (T1-cadherin))
- cdhr2 (cadherin related family member 2)
- celsr3 (cadherin EGF LAG seven-pass G-type receptor 3)
- ctnna1 (catenin alpha 1)
- ctnna2 (catenin alpha 2)
- ctnnb1 (catenin beta 1)
- dchs1 (dachsous cadherin-related 1)
- fat1 (FAT atypical cadherin 1)
- fat3 (FAT atypical cadherin 3)
- jup (junction plakoglobin)
- LOC100492690 (cadherin-like protein 26)
- LOC101733157 (cadherin-related family member 5)
- LOC116410963

Identifier: GO:0016342
Parent terms: is a plasma membrane protein complex; part of extrinsic component of plasma membrane
